Organism: Sus scrofa
Source: Gene Ontology annotations
Aspect: molecular function
Evidence codes: IBA biological aspect of ancestor; IDA direct assay; IEA electronic annotation

Genes annotated directly (3):
- BRAT1 (BRCA1 associated ATM activator 1): enables, IEA
- RNH1: enables, IDA PMID:3219361; IEA; IBA
- UBE3D (ubiquitin protein ligase E3D): enables, IEA

Further genes annotated to more specific terms (2):
ABCE1, TMBIM6

GO term: ribonuclease inhibitor activity
Binds to and stops, prevents or reduces the activity of ribonuclease.
Identifier: GO:0008428
Synonyms: RNA nuclease inhibitor activity
Parent terms: is a nuclease inhibitor activity
Child terms with annotated genes: endoribonuclease inhibitor activity (2)
